# positive regulation of T-helper 1 cell cytokine production

Organism: Rattus norvegicus
Source: Gene Ontology annotations
Aspect: biological process
Evidence codes: IEA electronic annotation; ISO sequence orthology; ISS sequence or structural similarity

Any process that activates or increases the frequency, rate or extent of T-helper 1 cell cytokine production.

Genes annotated directly (8):
- Il1b (interleukin 1 beta): involved in, ISS; ISO
- Tbx21 (T-box transcription factor 21): involved in, IEA; ISO
- Il1r1 (interleukin 1 receptor type 1): involved in, ISS; ISO
- Slamf1 (signaling lymphocytic activation molecule family member 1): involved in, IEA; ISO
- Il18 (interleukin 18): involved in, ISS; ISO
- Xcl1 (X-C motif chemokine ligand 1): involved in, ISO
- Il18r1 (interleukin 18 receptor 1): involved in, IEA; ISO
- Arid5a (AT-rich interaction domain 5A): involved in, ISO

Identifier: GO:2000556
Synonyms: positive regulation of Th1 cell cytokine production
Parent terms: is a positive regulation of T cell cytokine production; is a positive regulation of T-helper 1 type immune response; is a regulation of T-helper 1 cell cytokine production
Regulates: positively regulates T-helper 1 cell cytokine production
